Gene list: PMC8113490-41467 2021 23055 MOESM6 ESM.xlsx-Figure 6-Up 2
Species: Homo sapiens
Database: Enrichr library Rummagene signatures
Study: PMC8113490
Set type: gene sets mined from supplementary tables of open-access papers
Resource: https://rummagene.com/

Labelled up (20):
- LPAR3 (lysophosphatidic acid receptor 3)
- CDC6 (cell division cycle 6)
- SPOCK2 (SPARC (osteonectin), cwcv and kazal like domains proteoglycan 2)
- UGT2B10 (UDP glucuronosyltransferase family 2 member B10)
- UGT2B17 (UDP glucuronosyltransferase family 2 member B17)
- UGT2B4 (UDP glucuronosyltransferase family 2 member B4)
- BTBD3 (BTB domain containing 3)
- NBL1 (NBL1, DAN family BMP antagonist)
- VEGFA (vascular endothelial growth factor A)
- F3 (coagulation factor III, tissue factor)
- GUCY1B1 (guanylate cyclase 1 soluble subunit beta 1)
- MALT1 (MALT1 paracaspase)
- LDHA (lactate dehydrogenase A)
- GDF11 (growth differentiation factor 11)
- UGT2B15 (UDP glucuronosyltransferase family 2 member B15)
- UGT2B28 (UDP glucuronosyltransferase family 2 member B28)
- GALNT18 (polypeptide N-acetylgalactosaminyltransferase 18)
- MICOS10-NBL1 (MICOS10-NBL1 readthrough)
- UGT2B7 (UDP glucuronosyltransferase family 2 member B7)
- UGT2B11 (UDP glucuronosyltransferase family 2 member B11)
